Organism: Homo sapiens
Source: RegNetwork (part 2 of 2)

Targets, continued:
MIR363, MIR3650, MIR3678, MIR3684, MIR375, MIR378D2, MIR3939, MIR3960, MIR423, MIR4257, MIR4321, MIR4442, MIR4466, MIR4505, MIR4515, MIR4522, MIR4530, MIR4638, MIR4651, MIR4657, MIR4664, MIR4712, MIR4734, MIR4749, MIR4761,
MIR4767, MIR4787, MIR5001, MIR5047, MIR5188, MIR639, MIR641, MIR658, MIR670, MIR760, MIR762, MIR92A1, MIR92A2, MIR96, MIR99B, MIRLET7BHG, MIRLET7E, MIS12, MIS18A, MIS18BP1, MITD1, MIX23, MKI67, MKLN1, MKNK1,
MKNK2, MLLT1, MLLT10, MLLT11, MLPH, MLST8, MLXIP, MLYCD, MMAA, MMD, MMP14, MMP24, MMRN2, MND1, MNT, MOB3C, MOB4, MOGAT2, MOGAT3, MORC1, MORC2, MORF4L2-AS1, MORN1, MOSPD2, MOV10,
MPC1, MPC2, MPHOSPH6, MPP1, MRFAP1, MRGBP, MRGPRF, MROH1, MROH6, MRPL14, MRPL18, MRPL23, MRPL28, MRPL30, MRPL34, MRPL35, MRPL36, MRPL4, MRPL40, MRPL44, MRPL49, MRPL50, MRPL51, MRPL53, MRPL55,
MRPL58, MRPS17, MRPS2, MRPS33, MRPS5, MRPS6, MRRF, MS4A1, MSH2, MSH6, MSI1, MSL2, MSL3, MSMO1, MST1, MST1P2, MSTO1, MSTO2P, MSX2, MTA2, MTCH1, MTCH2, MTCP1, MTDH, MTERF2,
MTERF3, MTF2, MTIF3, MTPN, MTRES1, MTRNR2L1, MTRR, MTURN, MTX2, MUC12, MVB12A, MXRA7, MYADM, MYB, MYBPC3, MYBPH, MYDGF, MYEOV, MYH14, MYL2, MYL5, MYO10, MYO1C, MYO7A, MYO9A,
MYOG, MYOZ3, MYRF, MYRIP, MZT1, N4BP1, NAA16, NAB1, NAB2, NABP1, NACA, NACC1, NADSYN1, NAF1, NAGPA-AS1, NAIF1, NALF1, NANOS1, NAPSA, NARS2, NAT9, NAV2, NBN, NBPF1, NCAPD2,
NCAPG2, NCAPH2, NCBP1, NCBP3, NCDN, NCOA4, NCOA5, NCR3, NDUFAF3, NDUFAF6, NDUFC2, NDUFC2-KCTD14, NDUFS3, NDUFV2, NDUFV3, NECAB2, NECAB3, NEDD4, NEDD4L, NEFH, NEK1, NEK3, NEK6, NEK8, NELFA,
NELFE, NEURL2, NEUROD2, NEUROG1, NFATC2, NFE2, NFE2L2, NFKB1, NFKB2, NFKBID, NFRKB, NFX1, NFXL1, NFYA, NFYB, NFYC, NFYC-AS1, NGLY1, NHERF2, NIBAN1, NIBAN3, NINJ1, NIPAL3, NIPSNAP1, NISCH,
NIT1, NKD1, NKG7, NKIRAS2, NKTR, NLE1, NLK, NME1, NME1-NME2, NME3, NME6, NMNAT3, NMRAL1, NOD1, NOG, NOL11, NOL4L, NOL4L-DT, NOM1, NOP53, NOS1AP, NOSIP, NOTUM, NOXA1, NPAS1,
NPEPPS, NPLOC4, NPNT, NPR3, NPTX1, NQO2, NR0B2, NR1D2, NR1H3, NR2E1, NR3C1, NR4A3, NRARP, NRAV, NRBP1, NRCAM, NRF1, NRGN, NRIP1, NRK, NRXN2, NSF, NSFL1C, NSFP1, NSMF,
NSRP1, NSUN2, NT5C2, NT5DC2, NT5DC3, NT5E, NTAN1, NTRK1, NUB1, NUCB2, NUCKS1, NUCLEOLIN, NUDT1, NUDT15, NUDT16L1, NUDT4, NUDT4B, NUDT6, NUMB, NUMBL, NUP133, NUP188, NUP210, NUP214, NUP35,
NUP58, NUS1, NXNL2, NYAP1, OARD1, OAZ1, OBI1, OCRL, ODAD4, ODF2L, OGDHL, OGFOD3, OGG1, OPA3, OPTN, ORAI1, ORAI2, ORC4, ORC5, ORMDL1, ORMDL3, OSBPL2, OSBPL8, OSGEP, OTOP2,
OTUD1, OTUD4, OTUD5, OTUD7B, OVCA2, OXLD1, P2RX6, P2RY10, P2RY11, P2RY2, P3H1, P3H3, P4HTM, PABIR2, PABPC1, PABPC1L, PABPC1L2A, PABPC4, PACRG, PACS1, PACSIN2, PAFAH1B1, PAICS, PAK1, PAK4,
PALD1, PANK1, PANK2, PANK4, PAPOLA, PAPSS1, PAQR4, PAQR8, PARD6A, PARD6B, PARK7, PARL, PARP1, PARP10, PARP14, PARP4, PARP6, PATL1, PAX2, PAX6, PAX8-AS1, PAXBP1-AS1, PAXIP1, PAXIP1-DT, PBRM1,
PC, PCAT6, PCBD2, PCBP1, PCBP2, PCCA, PCDH9, PCGF2, PCIF1, PCK2, PCM1, PCNA-AS1, PCNT, PCOLCE, PCOTH, PCSK2, PCSK4, PDCD11, PDCD6, PDE4A, PDE4D, PDE4DIP, PDE7A, PDGFA, PDGFA-DT,
PDGFB, PDGFC, PDHA1, PDIA4, PDIA6, PDLIM7, PDP1, PDPK1, PDPR, PDS5B, PDSS1, PDSS2, PDXK, PDZD7, PDZD8, PECAM1, PEMT, PER1, PER2, PERP, PEX10, PEX13, PEX3, PFDN2, PFKL,
PFKP, PFN2, PGAM1, PGAM5, PGBD2, PGD, PGGHG, PGK1, PGM2, PGP, PGPEP1, PHETA1, PHF13, PHF14, PHF19, PHF23, PHF6, PHIP, PHKB, PHLDA2, PHPT1, PHRF1, PI4K2A, PI4KA, PI4KAP2,
PIBF1, PIDD1, PIERCE1, PIGM, PIGP, PIGX, PIGZ, PIK3R1, PIM3, PIMREG, PINX1, PIP4K2A, PIP5K1C, PIP5KL1, PITHD1, PITPNA, PITPNM3, PITX1, PITX2, PIWIL4, PJA1, PJA2, PJVK, PKD1, PKD2,
PKDCC, PKMYT1, PLA2G15, PLAG1, PLAGL1, PLAGL2, PLAU, PLAUR, PLBD2, PLCD1, PLCG1, PLCG2, PLD2, PLD3, PLD6, PLEC, PLEKHA1, PLEKHA2, PLEKHA6, PLEKHF1, PLEKHG2, PLEKHJ1, PLIN3, PLIN5, PLOD3,
PLPP6, PLPPR5, PLXNA3, PLXNB1, PLXNB2, PMF1, PMF1-BGLAP, PMPCA, PMS1, PNCK, PNKD, PNMA1, PNMA8A, PNN, PNPLA2, PNPLA8, PNRC1, POC1A, PODXL, POFUT1, POFUT2, POGLUT1, POGZ, POLA1, POLA2,
POLD1, POLG, POLH, POLL, POLR2H, POLR2J3, POLR2J4, POLR2L, POLR3A, POLR3G, POM121, POMGNT1, POMZP3, POR, PORCN, POU2F2, POU3F1, POU3F2, POU3F3, PPARA, PPARD, PPARG, PPARGC1B, PPAT, PPCS,
PPDPF, PPFIA1, PPFIA3, PPFIA4, PPIB, PPIL4, PPIP5K1, PPM1B, PPM1E, PPM1J, PPOX, PPP1CA, PPP1R11, PPP1R12A, PPP1R13B, PPP1R13B-DT, PPP1R14C, PPP1R15B, PPP1R18, PPP1R21, PPP1R3F, PPP1R8, PPP1R9B, PPP2R2A, PPP2R5A,
PPP2R5C, PPP2R5D, PPP3CA, PPP3CB, PPP3R1, PPP4R2, PPP4R3A, PPP6R3, PPT2, PPT2-EGFL8, PPY, PRADC1, PRAM1, PRAME, PRDM15, PRDM8, PRDX5, PREP, PRICKLE1, PRICKLE4, PRIM1, PRIMPOL, PRKAA1, PRKACA, PRKAG1,
PRKAG2, PRKAR1A, PRKAR2B, PRKCB, PRKCI, PRKN, PRKRA, PROC, PRODH2, PROM2, PROSER2-AS1, PRP4K, PRPF3, PRPF4, PRPF40A, PRPF40B, PRR14L, PRR15L, PRR3, PRRC2A, PRRG2, PRRT2, PRSS30P, PRUNE2, PSCA,
PSD, PSEN2, PSIP1, PSMA3, PSMB3, PSMB7, PSMC2, PSMC3IP, PSMD13, PSME3IP1, PTBP1, PTBP3, PTCHD1, PTDSS1, PTEN, PTGDS, PTGER2, PTGES, PTGES2, PTGES2-DT, PTGIR, PTGR1, PTGS2, PTK2, PTK2B,
PTMA, PTMS, PTOV1, PTP4A1, PTP4A2, PTPN1, PTPN2, PTPN3, PTPN7, PTPRVP, PTX4, PUDP, PUF60, PURA, PURB, PUS10, PUS7, PUS7L, PUSL1, PWP2, PXN, PXYLP1, PYCR1, QKI, QRICH1,
QSER1, QSOX2, QTGAL, QTMAN, R3HCC1, R3HDM4, RAB12, RAB14, RAB17, RAB1A, RAB20, RAB26, RAB31, RAB33B, RAB34, RAB36, RAB39A, RAB40C, RAB43, RAB6A, RAB7A, RAB8A, RABGAP1L, RABGEF1, RACK1,
RAD21, RAD21-AS1, RAD23B, RAD51C, RAD52, RAD54L2, RAET1E, RAET1G, RAET1L, RAI14, RALGDS, RALYL, RAN, RANBP1, RANBP2, RANBP9, RAP1A, RAP1GAP, RAPGEF6, RAPGEFL1, RAPH1, RARG, RASA1, RASA2, RASA3,
RASA4, RASAL3, RASGEF1A, RASGEF1B, RASGRP2, RASL10B, RASSF1, RASSF3, RASSF5, RASSF7, RAVER1, RB1, RBBP6, RBBP7, RBFA, RBFOX2, RBKS, RBL2, RBM15B, RBM18, RBM20, RBM25, RBM27, RBM28, RBM38,
RBM39, RC3H2, RCAN1, RCC2, RCSD1, RDM1P5, RDX, RECQL4, REEP2, REEP5, REEP6, REL, REL-DT, RELA, RELB, RELT, REPIN1, RER1, REST, RET, REV1, REV3L, REX1BD, REXO2, RFESD,
RFX1, RFX2, RFX3, RFX4, RFXANK, RGL1, RGS10, RHBDD2, RHBDF2, RHCG, RHEB, RHNO1, RHOA, RHOD, RHOT2, RICTOR, RING1, RLF, RMND1, RMRP, RNASEH1, RNASEH1-DT, RNASEH2A, RNASET2, RND2,
RNF11, RNF114, RNF115, RNF121, RNF123, RNF126, RNF139, RNF144A, RNF145, RNF151, RNF168, RNF185, RNF19A, RNF207, RNF32, RNFT1, RNH1, RNMT, RNPEP, RNU11, RNU6ATAC, ROCK1P1, RORA, RP9P, RPAP3,
RPIA, RPL10, RPL13A, RPL18, RPL23AP53, RPL3, RPL31, RPL34-DT, RPL9, RPLP2, RPP14, RPP38, RPP38-DT, RPRML, RPS13, RPS19, RPS19BP1, RPS2, RPS24, RPS3A, RPUSD1, RPUSD4, RRAD, RRAGC, RREB1,
RRP1, RSAD1, RSBN1, RSF1, RSPH1, RSPH14, RSPH3, RSPRY1, RSRC1, RTEL1, RTF2, RTKN, RTL10, RTN2, RTN4, RTN4RL1, RUFY1, RUFY3, RUMY1, RUMY2, RUNX1, RUNX3, RUSC1-AS1, RUSC2, RUVBL1,
RWDD3, RXRA, RYK, RYR3, S100A1, S100A13, SACK1H, SAMD1, SAMD8, SANBR, SAP30, SAR1A, SARM1, SASS6, SATB2, SBF2-AS1, SBSN, SCAF11, SCAI, SCAMP2, SCAP, SCARB2, SCARNA1, SCARNA2, SCCPDH,
SCGB3A1, SCN5A, SCN8A, SCNN1A, SCO2, SCOC, SCOC-AS1, SCRT1, SCYL2, SDC3, SDCBP, SDF4, SDHAF2, SDK1, SDR42E1, SEC14L1, SEC22C, SEC31A, SEC61B, SEC62, SECISBP2, SEH1L, SEL1L3, SELENOM, SELENOW,
SEMA3C, SEMA4F, SEMA5A, SENP6, SENP8, SEPT5-GP1BB, SEPTIN11, SEPTIN5, SEPTIN7, SEPTIN9, SERAC1, SERBP1, SERGEF, SERPINB1, SERPINB10, SERPINB13, SERPINB2, SERPINB3, SERPINB5, SERPINB7, SERPINB9, SERPIND1, SERPINE1, SERPINF1, SERPINF2,
SERPINH1, SERTAD1, SERTAD4-AS1, SESN1, SET, SETD3, SETD5, SETDB1, SETX, SEZ6L2, SF1, SF3A2, SF3B4, SFPQ, SFTA3, SFXN2, SFXN3, SGSM2, SGTA, SH2B3, SH2D3C, SH3BGR, SH3BP5, SH3BP5L, SH3GL3,
SH3GLB2, SHARPIN, SHBG, SHD, SHISA2, SHISA6, SHOX, SHOX2, SHROOM1, SHROOM2, SIAH1, SIK2, SIN3A, SIN3B, SIRAL2, SIRT1, SIRT3, SIX5, SKI, SKIDA1, SKIL, SLC11A2, SLC12A2, SLC12A2-DT, SLC12A4,
SLC13A5, SLC17A5, SLC17A7, SLC17A9, SLC1A4, SLC22A17, SLC22A4, SLC25A23, SLC25A25, SLC25A39, SLC25A4, SLC25A40, SLC25A42, SLC25A5, SLC25A5-AS1, SLC25A6, SLC27A1, SLC27A2, SLC27A5, SLC29A2, SLC2A1, SLC2A1-DT, SLC2A10, SLC2A4RG, SLC2A5,
SLC30A6, SLC30A7, SLC34A3, SLC35A1, SLC35A4, SLC35E1, SLC35H1, SLC36A1, SLC36A4, SLC37A3, SLC37A4, SLC38A10, SLC38A12, SLC39A10, SLC39A13, SLC39A5, SLC39A6, SLC39A8, SLC4A2, SLC4A4, SLC50A1, SLC52A2, SLC5A3, SLC5A5, SLC66A1,
SLC66A2, SLC68A1, SLC6A19, SLC6A8, SLC7A1, SLC7A8, SLC9A2, SLC9A3, SLC9A3-OT1, SLC9A7P1, SLC9A8, SLC9A9, SLC9D1, SLCO4A1, SLCO4C1, SLF2, SLFN13, SLX4, SLX9, SMAD3, SMAD7, SMAP2, SMARCA1, SMARCA4, SMARCD2,
SMARCD3, SMC5, SMC5-DT, SMCHD1, SMCR5, SMG7, SMIM10L2A, SMIM14, SMIM29, SMIM7, SMPD1, SMS, SMURF1, SMURF2, SMYD4, SMYD5, SNAI1, SNAI3, SNAP29, SNAPC2, SNHG15, SNHG4, SNHG9, SNIP1, SNORA10,
SNORA28, SNORA29, SNORA31, SNORA38, SNORA52, SNORA64, SNORA70, SNORA78, SNORA9, SNORD139, SNORD37, SNORD43, SNORD44, SNORD47, SNORD73A, SNORD74, SNORD75, SNORD76, SNORD77, SNORD78, SNORD79, SNORD80, SNORD81, SNORD82, SNORD83A,
SNORD95, SNORD96A, SNRPA1, SNRPD3, SNRPG, SNTG1, SNTG2, SNX11, SNX12, SNX16, SNX18, SNX25, SNX27, SNX30, SNX5, SNX8, SNX9, SOAT2, SOCS2, SOCS2-AS1, SOCS4, SOCS5, SOCS7, SOD1, SON,
SOS1, SOS2, SOX12, SOX18, SOX2, SP1, SP140, SP2, SP3, SP4, SP6, SPA17, SPACA6, SPAG7, SPAG9, SPAST, SPATA20, SPATA24, SPATA25, SPATC1L, SPCS2, SPCS3, SPECC1, SPG21, SPHK2,
SPIB, SPIN1, SPINT1, SPMIP1, SPN, SPNS1, SPOCD1, SPOP, SPPL3, SPRED1, SPRED2, SPRED3, SPRY1, SPRY2, SPRYD4, SPSB4, SPTBN4, SPTSSA, SPTSSB, SPTY2D1, SQLE, SQSTM1, SRCAP, SRCIN1, SRD5A1,
SREBF2, SRGAP1, SRRM1, SRRM2, SRRM2-AS1, SRRM3, SRSF1, SRSF4, SRSF6, SRXN1, SS18L1, SSBP1, SSBP2, SSBP3, SSBP4, SSH1, SSR4P1, SSU72, SSX2IP, ST3GAL2, ST3GAL5, ST7, ST7-AS1, ST7-OT4, ST8SIA2,
ST8SIA6, STAG2, STAG3, STARD4, STARD4-AS1, STARD9, STAT1, STAU1, STAU2, STEAP2, STIM1, STIM2, STK10, STK24, STK25, STK26, STK39, STMN1, STMP1, STOML2, STPG1, STRA6, STRADA, STRBP, STRN,
STUB1, STX10, STX18, STX18-AS1, STX4, STXBP1, STYX, SULT1A1, SULT1A2, SULT1A4, SULT2A1, SULT2B1, SUMO2, SUMO3, SUPT3H, SUPT6H, SURF1, SURF2, SUSD6, SWI5, SYDE2, SYF2, SYMPK, SYN1, SYN2,
SYN3, SYNCRIP, SYNJ1, SYNPO, SYP, SYT11, SYT5, SYTL1, TADA2A, TADA3, TAF11, TAF1C, TAF5, TAF5L, TAF6L, TAF8, TAMM41, TANGO2, TAOK2, TAPBP, TARBP1, TARS3, TAX1BP3, TBC1D10A, TBC1D10C,
TBC1D13, TBC1D2, TBC1D22B, TBC1D2B, TBC1D32, TBC1D5, TBC1D9B, TBCD, TBCEL, TBK1, TBL2, TBPL1, TBX1, TBX5, TBXA2R, TCAF1, TCF25, TCF4, TCFL5, TCP1, TCP11L2, TCTA, TCTN3, TDRKH, TEAD2,
TECR, TELO2, TENM3-AS1, TENT4A, TENT4B, TENT5A, TENT5C, TESC, TEX2, TEX261, TEX38, TEX46, TF, TFAM, TFAP2A, TFAP4, TFE3, TFEB, TFPI2, TFRC, TGFB1, TGFBR1, TGFBR2, TGM1, TH,
THAP4, THBS1, THEM6, THNSL1, THOC6, THOP1, THPO, THRAP3, THRB, THRB-AS1, THSD4, THUMPD3, THUMPD3-AS1, THYN1, TIGD1, TIGD2, TIMCC, TIMM10, TIMM17A, TIMM21, TIMM22, TIMM8A, TIMP1, TIMP2, TIMP3,
TIPE1, TJP2, TJP3, TLCD1, TLCD3A, TLCD4, TLCD4-RWDD3, TLK1, TLR5, TLR7, TM2D3, TM4SF5, TM9SF2, TM9SF3, TMBIM6, TMC6, TMC8, TMCC1, TMCC1-DT, TMCC2, TMED1, TMED10, TMED4, TMED7, TMED7-TICAM2,
TMED9, TMEM117, TMEM120A, TMEM121B, TMEM126A, TMEM127, TMEM131, TMEM131L, TMEM134, TMEM14B, TMEM150A, TMEM158, TMEM161B, TMEM161B-DT, TMEM17, TMEM170B, TMEM175, TMEM18, TMEM181, TMEM185B, TMEM187, TMEM208, TMEM214, TMEM222, TMEM230,
TMEM231, TMEM243, TMEM250, TMEM263, TMEM267, TMEM37, TMEM38A, TMEM50B, TMEM52, TMEM63A, TMEM87B, TMEM95, TMEM9B, TMPO, TMPO-AS1, TMSB10, TMUB1, TMX4, TNF, TNFAIP3, TNFRSF12A, TNFRSF13C, TNFRSF6B, TNFSF10, TNFSF11,
TNFSF12, TNFSF12-TNFSF13, TNIK, TNNC1, TNRC18, TNRC6A, TNS2, TOE1, TOLLIP, TOLLIP-DT, TOM1, TOMM70, TOP2B, TOP6BL, TOPORS, TOR1AIP1, TOR1B, TP53, TP53I11, TP53I13, TP73, TPBGL, TPM4, TPMT, TPO,
TPP2, TPRXL, TPT1, TPT1-AS1, TPTEP1, TRA2B, TRADD, TRAF3, TRAF3IP2-AS1, TRAM1, TRAM2, TRAPPC10, TRAPPC2L, TRAPPC5, TRAPPC6A, TRAPPC6B, TRAPPC8, TRDMT1, TRERF1, TRIB1, TRIM10, TRIM15, TRIM27, TRIM33, TRIM35,
TRIM37, TRIM41, TRIM45, TRIM50, TRIM62, TRIO, TRIOBP, TRMT1, TRMT10A, TRMT13, TRMT2A, TRMT6, TRNT1, TRPM7, TRPV3, TRRAP, TSC22D4, TSEN34, TSEN54, TSGA10, TSLIG3C, TSPAN17, TSPAN4, TSPOAP1, TSPOAP1-AS1,
TSPYL1, TST, TSTD1, TSTD3P, TTC14, TTC19, TTC3, TTC33, TTC39B, TTC7A, TTC9B, TTC9C, TTL, TTLL11, TTLL12, TTPAL, TUBA1A, TUBA1B, TUBA1C, TUBA8, TUBB, TUBB2A, TUBB4B, TUBB6, TUG1,
TUSC3, TUT4, TUT7, TVP23B, TWIST2, TWSG1, TXLNA, TXN, TXNDC12, TXNDC16, TXNL4A, TYMP, TZMP1, U2AF1, UBA2, UBAC1, UBALD1, UBB, UBC, UBE2D3, UBE2E3, UBE2G1, UBE2H, UBE2I, UBE2L3,
UBE2M, UBE2N, UBE2O, UBE2Q2, UBE2Q2P1, UBE2Q2P16, UBE2S, UBE2V2, UBE2W, UBE2Z, UBE3A, UBE3B, UBE3C, UBE3D, UBFD1, UBL3, UBL4A, UBP1, UBQLN4, UBR3, UBTF, UBXN1, UBXN11, UBXN2B, UBXN4,
UBXN7, UCHL3, UFSP2, UGDH, UGDH-AS1, UIMC1, ULBP1, ULK1, ULK2, ULK3, UMAD1, UNC13A, UNC79, UNC80, UNCX, UNK, UNKL, UPF1, UPF3A, UPRT, UQCC5, UQCRC2, URB2, USE1, USF2,
USF3, USH1G, USP1, USP11, USP15, USP20, USP22, USP25, USP27X, USP27X-DT, USP28, USP3, USP31, USP32, USP34, USP36, USP37, USP39, USP4, USP42, USP43, USP45, USP9X, USPL1, UTP3,
UVSSA, UXS1, VAMP2, VAMP3, VAMP7, VAPA, VAPB, VARS1, VASP, VAT1, VAV2, VDAC1, VDAC2, VEGFA, VEGFB, VGF, VHL, VILL, VMA21, VOPP1, VPS13B, VPS13C, VPS18, VPS26A, VPS28,
VPS37A, VPS9D1, VPS9D1-AS1, VRTN, VWA1, VWA5B2, VWA7, VWDE, WAPL, WARS1, WASF3, WASH3P, WASHC4, WBP2, WBP4, WDHD1, WDR13, WDR24, WDR25, WDR26, WDR27, WDR41, WDR44, WDR45B, WDR48,
WDR55, WDR59, WDR6, WDR7, WDR74, WDR81, WDR82, WDR91, WDR97, WDTC1, WEE2-AS1, WHAMMP1, WHAMMP3, WIPI2, WNT1, WNT11, WNT2B, WNT4, WNT5A, WRAP73, WRNIP1, WSB2, WT1, WTIP, XK,
XPO5, XPO6, XPOT, XPR1, XRCC6, YAF2, YAP1, YBX1, YBX2, YDJC, YEATS2, YES1, YIF1B, YIPF5, YME1L1, YPEL1, YPEL2, YRDC, YTHDF1, YTHDF2, YTHDF3, YWHAG, YWHAZ, YY1, ZBTB1,
ZBTB12, ZBTB14, ZBTB17, ZBTB18, ZBTB22, ZBTB33, ZBTB34, ZBTB35, ZBTB37, ZBTB40, ZBTB41, ZBTB47, ZBTB7A, ZBTB7B, ZBTB9, ZC2HC1A, ZC3H10, ZC3H12A, ZC3H14, ZC3H15, ZC3H18, ZC3H7A, ZCCHC12, ZCCHC24, ZCCHC4,
ZCCHC7, ZCCHC8, ZCWPW1, ZDHHC12, ZDHHC16, ZDHHC17, ZDHHC18, ZDHHC2, ZDHHC5, ZFAND3, ZFAND4, ZFAND5, ZFAT, ZFP1, ZFP14, ZFP30, ZFP36, ZFP62, ZFP69, ZFP69B, ZFP90, ZFPM1, ZFYVE27, ZFYVE28, ZHX1,
ZHX1-C8orf76, ZIM2, ZKSCAN5, ZMIZ1, ZMIZ1-AS1, ZMIZ2, ZMYM2, ZMYM4, ZMYM5, ZMYM6, ZMYND12, ZNF10, ZNF141, ZNF160, ZNF17, ZNF185, ZNF189, ZNF213, ZNF22, ZNF22-AS1, ZNF248, ZNF250, ZNF264, ZNF274, ZNF276,
ZNF280B, ZNF280C, ZNF280D, ZNF281, ZNF296, ZNF3, ZNF321P, ZNF322, ZNF331, ZNF335, ZNF33A, ZNF33B, ZNF34, ZNF341, ZNF365, ZNF367, ZNF384, ZNF385A, ZNF394, ZNF395, ZNF398, ZNF410, ZNF436, ZNF436-AS1, ZNF445,
ZNF446, ZNF48, ZNF480, ZNF500, ZNF503-AS2, ZNF512B, ZNF517, ZNF524, ZNF540, ZNF557, ZNF571, ZNF584, ZNF592, ZNF596, ZNF597, ZNF599, ZNF622, ZNF628, ZNF639, ZNF641, ZNF644, ZNF646, ZNF652, ZNF653, ZNF664,
ZNF664-RFLNA, ZNF668, ZNF671, ZNF691, ZNF706, ZNF740, ZNF76, ZNF764, ZNF768, ZNF77, ZNF771, ZNF786, ZNF787, ZNF800, ZNF804A, ZNF808, ZNF821, ZNHIT1, ZNHIT2, ZNRF1, ZNRF3, ZSCAN12, ZSWIM6, ZSWIM8, ZYG11B,
ZYX, ZZZ3

Regulator: EGR1 (early growth response 1)
